Organism: Saccharomyces cerevisiae
Source: YeastEnrichr library GO Biological Process 2018
Set type: genes annotated to a Gene Ontology biological process

Genes (10):
- AMS1 (alpha-mannosidase)
- IMA1 (oligo-1,6-glucosidase IMA1)
- IMA2 (oligo-1,6-glucosidase IMA2)
- IMA3 (oligo-1,6-glucosidase IMA3)
- IMA4 (oligo-1,6-glucosidase IMA4)
- IMA5 (oligo-1,6-glucosidase IMA5)
- MAL11 (alpha-glucoside permease)
- MAL12 (alpha-glucosidase MAL12)
- MAL32 (alpha-glucosidase MAL32)
- SUC2 (beta-fructofuranosidase SUC2)

Set: oligosaccharide catabolic process (GO:0009313)
